Organism: Rattus norvegicus
Source: miEAA, miRWalk Pathways mature

microRNAs (15):
rno-miR-128-3p rno-miR-132-3p rno-miR-146a-5p rno-miR-181a-5p rno-miR-24-3p rno-miR-290 rno-miR-298-5p rno-miR-29a-3p rno-miR-29b-3p rno-miR-29c-3p rno-miR-30a-5p rno-miR-327 rno-miR-328a-3p rno-miR-497-5p rno-miR-7a-5p

microRNA set: P00039 Metabotropic glutamate receptor group III pathway
